Organism: Homo sapiens
Source: miEAA, NPInter precursor

microRNAs (4):
hsa-mir-320a, hsa-mir-6807, hsa-mir-222, hsa-mir-29c

microRNA set: CAPN15
